LP-1
Homo sapiens, Enrichr library DepMap CRISPR GeneDependency CellLines 2023

Set type: genes whose CRISPR knockout reduces the fitness of a cancer cell line
Resource: https://depmap.org/

Genes (590):
SLC4A7, PTP4A1, ITPK1, MRPL12, ELOF1, NDUFA6, RAB7A, GCLC, ITLN2, MED19, NDUFA8, SLC2A1, THRAP3, HYDIN, LRRC37A3, AK2, KMT2A, VPS52, NDUFS1, AGPAT1, LYSMD1, CYLD, COXFA4, ZFAND5, FCRL6,
GET1, PITRM1, TOMM70, RPS10, CDK5RAP3, GMNN, MKRN1, LCE2C, DDA1, LY9, LENEP, UGT1A3, RPL15, TYW1B, BTBD9, SETD2, EP300, SCNM1, SLC31A1, AKR1D1, COA3, ELAVL1, BNIPL, DOT1L, CAND1,
PMM2, GLMN, NDUFA9, BTAF1, INS, UFM1, ARMC10, ELL2, MTHFD1, MUC20, HNRNPA2B1, NR0B2, GATC, RPL35A, DPM3, MRPS33, VOPP1, B3GNT2, MRPL51, UMPS, S100A1, METTL15, CYP4F2, KRT33A, HNRNPA1,
COA7, BRMS1, WARS2, PRAMEF20, MRPL18, FLI1, BRD2, MINDY2, SIGLEC11, CRYGD, XPO4, PDSS1, SDHA, MRPL3, NAA35, RBSN, ATP5MG, MRPS28, TP53BP1, CTC1, NDUFA2, NAMPT, H2AC8, CLDN6, RPP25L,
RPL23A, THBS3, MRPL47, DSTN, EFR3A, VPS8, EED, COX6B1, MCAT, CPD, TOMM40L, NDUFS2, CRNN, TIMMDC1, EEF1A1, MRPS26, NDUFB8, CD1D, FOXK1, PNKP, DROSHA, UBR5, SDHAF1, HUS1, CEP43,
NDUFAF7, DNLZ, RPL7L1, PSTK, SUZ12, SUMO2, LST1, COQ2, UFL1, RAB5C, RAD51B, TAF6L, STRIP1, C19orf25, SETDB1, AZIN1, COASY, ERAL1, IPPK, DAXX, IFNA21, SLC20A1, S100A6, MRPS35, RGP1,
CDIN1, MTFMT, TSACC, OR10C1, OSBPL9, SEC62, HAX1, AHCYL1, ELF2, KRTAP10-1, MRPL11, NDUFA13, ANXA9, GYG1, DPM2, CREBBP, RPUSD4, RELA, MRPL19, CASC3, METTL17, EIF3K, ECSIT, DNAJB11, CCND2,
IKZF1, SNRPD3, TMEM70, SMG8, IPMK, RPUSD3, SLAMF9, LSM12, VTI1B, XRCC2, MRPL50, GBA1, MRPS6, KIAA2013, FAM90A1, MRPS18B, PYM1, FLCN, DDI2, VDAC2, CDCA3, SLIRP, NRDC, PEF1, STXBP3,
NDUFA5, MT2A, ZMYND8, C1QBP, NDUFB4, IRF2, VCPIP1, POU2F1, CTDNEP1, ZBTB38, FDX1, IQCB1, SFTA2, TRIM46, MRPL16, TADA2B, PSMG1, RCOR1, ATF7IP, COX6C, KRTAP21-1, NONO, UQCR11, RRN3, GRSF1,
STK11, USF1, RMND1, POLG2, DUSP22, FPGS, HSD17B12, MBTPS2, SCAF1, CS, POLR2M, HADHA, DENND1C, PDSS2, UBE2D4, EXOC2, CTBP1, OR6Q1, LRP8, NPM1, ATP5ME, PEAR1, H2AC7, CFAP45, SDHB,
PPIH, MED25, TEKT2, NUP58, CAB39, PRRC2C, MRPL24, RRP36, POU2AF1, SCARF1, NSUN4, HNRNPR, DDX28, SLC16A1, FBXO11, MAF, FRAT2, SLC25A36, CPOX, OR8D1, SLC5A3, RARS2, COX5B, WDR36, RTN4IP1,
PIM2, RUNX2, LCE3A, OR4K1, SV2A, RFK, LCE1B, SPNS1, DPM1, LIAS, RPL36A, DVL1, ATP5PO, FANCI, TAGLN2, SPRR1B, YIPF3, SYNCRIP, MAPKAPK5, CDC42SE1, COG7, NDUFAF5, LCE4A, FANCA, OR51I2,
FAF2, YWHAZ, NCOA4, TRAF2, NDUFV2, RALBP1, RMI2, NSRP1, SCYL1, RICTOR, EXT1, HJV, STX4, AP3B1, UBA5, HAO2, EFNA3, PDZK1, HSD17B10, IGF1R, DLST, PGM3, OR13C8, GLRX5, NUP37,
KCTD10, NDUFB6, ARPP19, MSMO1, ADSS2, XAGE3, INTS4, KDSR, CHD7, FEM1B, PTBP1, SOCS5, IRS1, COX10, PNISR, IBA57, UBE2G2, SERINC4, NDUFB11, MRPL17, DLD, SMAD7, NDUFB5, ADAM15, NDUFAF4,
UPF3B, COA5, SIVA1, MED24, STT3A, OR5B3, KLF2, COX11, TUFM, GOT2, UCHL5, NDUFAF3, VPS50, PRORP, RPS2, ATAD5, CLK2, CAD, EIF3L, DARS2, RAB6A, RNASEK, DDX19A, UNC50, RTTN,
PFAS, TGFBRAP1, RFX5, AHCYL2, TCHHL1, WDR70, H2AC21, FCRL2, PYURF, SLC38A2, RPSA, YEATS2, GFM1, ASCC3, MRPS7, NDUFB1, SVBP, FANCD2, NAA38, NRBF2, BRD7, CKS2, MED23, TFB1M, HNRNPUL2,
ZNF417, BRPF1, EEFSEC, MARCHF5, HSF1, PDE12, CNPY2, PIK3CA, MRPS15, TMEM242, TMEM97, VPS45, ATP2C1, ARL5B, LAMTOR1, TYRO3, PTTG1, PRDM1, NOA1, HK2, GOLT1B, AAAS, TNPO1, PABIR1, CEP55,
SSBP1, PARS2, CDC25A, ARID1A, KRTCAP2, H1-2, SLC25A1, SEPSECS, QRSL1, TEFM, GART, SELENOK, FCGR1A, DOLK, MTRF1L, MRPS31, REEP4, GCSH, MRPL54, SREK1, TADA3, COX18, SLTM, NFE2L3, HAPLN2,
SMAGP, NFKBIE, LAMTOR4, MEAF6, SCLY, CACYBP, SLC38A5, MEF2C, RNF19A, HNRNPA1L2, LGALS9, UBE2Q1, NDUFA1, DUXA, NFU1, MRPL23, LARP6, NR1I3, TIPRL, CREG1, TSC1, GET4, PTMS, CBFB, DHX30,
NUP35, VPS16, WDR48, VPS54, SUPT20H, ACAD9, NDUFA10, MIER3, MRPS2, MRPS25, MIX23, NMNAT1, MANF, MRPS27, MBTD1, LENG8, PPCS, TFAP2C, H1-4, KEAP1, FASTKD5, KIF18B, TMEM41B, TWNK, NEU2,
SLC25A38, GPA33, OST4, TIPARP, UBE2V1, FASTKD4, DNAAF5, FBLIM1, MPDU1, RPL13A, ALAS1, BCS1L, SREBF1, HIGD2A, RNF168, NDUFB2, ATIC, TNFRSF8, RPL6, SMIM7, ZNF217, LCE1F, RFWD3, HDAC1, CHCHD3,
NDUFV1, CARS2, ZNFX1, AIFM1, ZNF587, CARM1, AURKAIP1, ATP1B3, HEATR3, HERPUD1, PEX11B, TSC22D2, ALG9, NDUFA3, RRAGA, POLQ, VPS39, WDR73, FARS2, MED16, MED10, RPL21, SMARCD2, OR10H2, AARS2,
VAMP4, BRIP1, CDK6, KPNA2, TPSAB1, CD244, ARF1, SEPHS2, SUCLA2, DHODH, KRT8, ATP5PF, PRAMEF18, LARS2, MRPS17, RIT1, NDUFS7, MRM2, CYC1, CHTOP, PITPNB, MTRF1, PRDX2, ARID2, CCNC,
ACSL3, POT1, PLEKHM1, ENSA, FURIN, TEN1, UQCRB, LIPT1, MED13L, KBTBD2, PPA2, SMG1, IRF4, DNAJB6, FAM168A
